Organism: Caenorhabditis elegans
Source: WormBase anatomy annotations

Genes expressed here (5):
- ced-3 (Cell death protein 3 subunit p17): WBPaper00048973
- egl-1 (Programmed cell death activator egl-1): WBPaper00006120
- egl-18 (Putative transcription factor egl-18): WBPaper00004833
- elt-6 (Transcription factor elt-6): WBPaper00004833
- hcp-3 (Histone H3-like centromeric protein hcp-3): uncertain, WBPaper00005281

Structure: ABaraapapaad
embryonic cell
Identifier: WBbt:0006245
Parent terms: is a apoptotic cell; is a embryonic cell
